IRGQ (Homo sapiens): relations recorded in curated interaction databases

IRGQ interacts with ATP6V1A (BioGRID) [PMID 35831314]; BCAR1 (BioGRID) [PMID 33001583]; BRD4 (BioGRID) [PMID 35987950]; GABARAPL2 (IntAct/BioGRID) [PMID 17353931, 20562859]; KCTD10 (BioGRID) [PMID 31280863]; MAP1LC3A (IntAct/BioGRID) [PMID 32296183]; MAP1LC3B (IntAct/BioGRID) [PMID 31006538, 32296183]; MAPT (IntAct) [PMID 35063084]; NFYA (IntAct/BioGRID) [PMID 26186194, 28514442, 33961781]; NPC2 (IntAct/BioGRID) [PMID 28514442, 33961781]; NTRK1 (BioGRID) [PMID 25921289]; OR10H3 (IntAct/BioGRID) [PMID 28514442, 33961781]; OR5F1 (IntAct/BioGRID) [PMID 28514442, 33961781]; PLK2 (IntAct/BioGRID) [PMID 26496610]; PRKN (BioGRID) [PMID 35987950]; PRNP (IntAct/BioGRID) [PMID 29791485]; SCG3 (IntAct/BioGRID) [PMID 28514442, 33961781]; SEPTIN2 (BioGRID) [PMID 35831314]; SLC25A32 (IntAct/BioGRID) [PMID 28514442, 33961781]; TGIF2LY (IntAct/BioGRID) [PMID 28514442, 33961781]; TRIM67 (BioGRID) [PMID 36215168]; XPNPEP1 (BioGRID) [PMID 26344197]; ZSCAN26 (IntAct/BioGRID) [PMID 26496610].